microRNA set: circZMYM2
Species: Homo sapiens
Database: miEAA, NPInter mature

microRNAs (1):
hsa-miR-335-3p
